Lymphocyte
Homo sapiens, Enrichr library Jensen TISSUES

Set type: genes or proteins expressed in a tissue or cell type
Resource: http://tissues.jensenlab.org/

Genes (84):
ACTN4 ADRA1A AGTR1 AIF1 ALDH5A1 ALDH6A1 CASP6 CCL3 CD14 CD5 CHAT CLEC2D COX6B1 CTLA4 CXCR5 DGKA DUT FAT1 FCGR2B FKBP4 FLT3 FLVCR1 FOLR1 FPGS GPX3
GSTM4 GZMB GZMK H2AC20 H2BC21 HBB HDGFL3 HGD HLA-DPB1 HSPA4 IDS IFT81 IL33R ITGAE KCNA3 KIF4A LGALS1 LOC619207 LPA LSP1 MACROD1 MAL MSX1 NCOA6 NXF1
OPRL1 OTUD7B PCBP1 PPIL2 PREP PRKCSH PTPN7 PTPRC RALY RAPH1 RIPK3 S1PR5 SCAF11 SELL SERPINA1 SKAP2 SLAMF8 SLBP SNTB1 SOX6 SULT1A3 SULT1A4 TAPBP TFAM THOC1
TLE5 TOMM40 TP73 TPP2 TRMO UBA52 VDAC1 XPNPEP1 XPR1
